immunodeficiency 46
Mus musculus, Alliance of Genome Resources disease annotations

A combined T cell and B cell immunodeficiency characterized by hypo- or agammaglobulinemia, normal lymphocyte counts, intermittent neutropenia, intermittent thrombocytopenia, decreased numbers of memory B cells, impaired immunoglobulin class-switching, and decreased proliferative responses of T cells that has material basis in homozygous or compound heterozygous mutation in the TFRC gene on chromosome 3q29.

Identifier: DOID:0111948
Synonyms: CID due to TFRC deficiency; combined immunodeficiency due to TFRC deficiency; IMD46; TFRC-related combined immunodeficiency; TFRC-RELATED CONDITION
Parent terms: is a autosomal recessive disease; is a combined T cell and B cell immunodeficiency
Evidence codes: IEA electronic annotation

Associated genes (1):
- Tfrc (transferrin receptor): implicated via orthology, IEA based on TFRC (Hsa)
